Therapeutic Target Database, clinical trial target

Drugs by highest clinical status
Phase 3: AL001; GSK4527223
Phase 1: GSK4527226

Function: Functions as a sorting receptor in the Golgi compartment and as a clearance receptor on the cell surface. Required for protein transport from the Golgi apparatus to the lysosomes by a pathway that is independent of the mannose-6-phosphate receptor (M6PR). Lysosomal proteins bind specifically to the receptor in the Golgi apparatus and the resulting receptor-ligand complex is transported to an acidic prelysosomal compartment where the low pH mediates the dissociation of the complex (PubMed:16787399). The receptor is then recycled back to the Golgi for another round of trafficking through its binding to the retromer. Also required for protein transport from the Golgi apparatus to the endosomes. Promotes neuronal apoptosis by mediating endocytosis of the proapoptotic precursor forms of BDNF (proBDNF) and NGFB (proNGFB). Also acts as a receptor for neurotensin. May promote mineralization of the extracellular matrix during osteogenic differentiation by scavenging extracellular LPL. Probably required in adipocytes for the formation of specialized storage vesicles containing the glucose transporter SLC2A4/GLUT4 (GLUT4 storage vesicles, or GSVs). These vesicles provide a stable pool of SLC2A4 and confer increased responsiveness to insulin. May also mediate transport from the endoplasmic reticulum to the Golgi. {ECO:0000269|PubMed:10085125, ECO:0000269|PubMed:11331584, ECO:0000269|PubMed:11390366, ECO:0000269|PubMed:12209882, ECO:0000269|PubMed:12598608, ECO:0000269|PubMed:14657016, ECO:0000269|PubMed:14985763, ECO:0000269|PubMed:15313463, ECO:0000269|PubMed:15930396, ECO:0000269|PubMed:15987945, ECO:0000269|PubMed:16787399, ECO:0000269|PubMed:18817523}.
Synonyms: 100 kDa NT receptor; Glycoprotein 95; Gp95; Neurotensin receptor 3; NT3; NTR3
Gene: SORT1
Target: Sortilin (SORT1)
